Regulator (lncRNA or gene): LINC01939 (long independently transcribed non-coding RNA 1939)
Species: Homo sapiens
Database: LncTarD

Positively regulated targets (1):
- EGR2 (early growth response 2): Gastric cancer, ceRNA(miR-17-5p), cell metastasis(-);cell invasion(-);cell migration(-);epithelial to mesenchymal transition(-); PMID 30683847

Negatively regulated targets (1):
- MIR154 (microRNA 154): Renal cell carcinoma, cell proliferation(-);cell migration(-); PMID 32138544
